Disease: achondrogenesis type II
Species: Rattus norvegicus
Database: Rat Genome Database disease ontology annotations
Description: An achondrogenesis that has material basis in mutations in the COL2A1 gene which results in underdeveloped lungs, hydrops fetalis, a prominent forehead and abnormal ossification of the located in vertebral column or located in pelvis.
Identifier: DOID:0080056
Synonyms: ACG2; achondrogenesis, Langer-Saldino type; achondrogenesis type 2; achondrogenesis type 2 or hypochondrogenesis; chondrogenesis imperfecta; Langer-Saldino achondrogenesis
Parent terms: is a autosomal dominant disease; is a achondrogenesis; is a achondroplasia
Evidence codes: ISO sequence orthology; ISS sequence or structural similarity

Genes annotated directly (1):
- Col2a1 (collagen type II alpha 1 chain): ISO from OMIM; ISO from ClinVar PMID:10797431; ISO from CTD PMID:7741714; 1 more
